Organism: Homo sapiens
Source: miEAA, NPInter precursor

microRNAs (2):
hsa-mir-137, hsa-mir-150

microRNA set: RP5-1057J7.6
